Gene set: TG(24:0/22:2(13Z,16Z)/20:5(5Z,8Z,11Z,14Z,17Z))
Species: Homo sapiens
Database: Harmonizome dataset HMDB Metabolites of Enzymes
Link: http://www.hmdb.ca/metabolites/HMDB47505
Set type: metabolite
Association: protein-metabolite associations by manual literature curation
Measurement: association by literature curation

Genes (34):
- APOA1 (apolipoprotein A1)
- APOA4 (apolipoprotein A4)
- APOA5 (apolipoprotein A5)
- APOB (apolipoprotein B)
- APOC3 (apolipoprotein C3)
- APOE (apolipoprotein E)
- CD36 (CD36 molecule (CD36 blood group))
- CEL (carboxyl ester lipase)
- CES1 (carboxylesterase 1)
- CETP (cholesteryl ester transfer protein)
- CPT1A (carnitine palmitoyltransferase 1A)
- CPT1B (carnitine palmitoyltransferase 1B)
- CPT2 (carnitine palmitoyltransferase 2)
- DGAT1 (diacylglycerol O-acyltransferase 1)
- DGAT2 (diacylglycerol O-acyltransferase 2)
- LIPA (lipase A, lysosomal acid type)
- LIPC (lipase C, hepatic type)
- LIPE (lipase E, hormone sensitive type)
- LIPF (lipase F, gastric type)
- LIPG (lipase G, endothelial type)
- LPL (lipoprotein lipase)
- MGLL (monoglyceride lipase)
- MOGAT1 (monoacylglycerol O-acyltransferase 1)
- MOGAT2 (monoacylglycerol O-acyltransferase 2)
- MOGAT3 (monoacylglycerol O-acyltransferase 3)
- MTTP (microsomal triglyceride transfer protein)
- P4HB (prolyl 4-hydroxylase subunit beta)
- PLB1 (phospholipase B1)
- PNLIP (pancreatic lipase)
- PNLIPRP1 (pancreatic lipase related protein 1)
- PNLIPRP2 (pancreatic lipase related protein 2 (gene/pseudogene))
- PNPLA3 (patatin like domain 3, 1-acylglycerol-3-phosphate O-acyltransferase)
- PNPLA4 (patatin like domain 4, phospholipase and triacylglycerol lipase)
- SLC27A1 (solute carrier family 27 member 1)
